# slc23a2

Organism: Homo sapiens
Source: Harmonizome dataset GeneRIF Biological Term Annotations
Set type: biological term
Association: gene-biological term associations from literature-supported statements describing functions of genes
Measurement: association by literature curation

solute carrier family 23 (ascorbic acid transporter), member 2. The absorption of vitamin C into the body and its distribution to organs requires two sodium-dependent vitamin C transporters. This gene encodes one of the two required transporters and the encoded protein accounts for tissue-specific uptake of vitamin C. Previously, this gene had an official symbol of SLC23A1. [provided by RefSeq, Jul 2008] (NCBI Entrez Gene Database, 9962)

Genes (5):
- SLC23A2 (solute carrier family 23 member 2)
- MMP3 (matrix metallopeptidase 3)
- SLC23A1 (solute carrier family 23 member 1)
- ESR1 (estrogen receptor 1)
- MMP9 (matrix metallopeptidase 9)
